# N6-methyladenosine-containing RNA reader activity

Organism: Xenopus tropicalis
Source: Gene Ontology annotations
Aspect: molecular function
Evidence codes: IBA biological aspect of ancestor; IEA electronic annotation; ISS sequence or structural similarity

A protein adaptor that recognizes and binds an RNA molecule modified by N6-methyladenosine (m6A), a modification present at internal sites of mRNAs and some non-coding RNAs.

Genes annotated directly (2):
- fmr1 (fragile X messenger ribonucleoprotein 1): enables, ISS
- ythdc2 (YTH N6-methyladenosine RNA binding protein C2): enables, IEA

Genes annotated directly: enables, IEA; IBA (4):
- ythdf3 (YTH N6-methyladenosine RNA binding protein F3)
- ythdf2 (YTH N6-methyladenosine RNA binding protein F2)
- ythdc1 (YTH N6-methyladenosine RNA binding protein C1)
- ythdf1 (YTH N6-methyladenosine RNA binding protein F1)

Identifier: GO:1990247
Parent terms: is a protein-RNA adaptor activity
